Organism: Caenorhabditis elegans
Source: WormEnrichr library GO Biological Process 2018
Set type: genes annotated to a Gene Ontology biological process

Genes (12):
vbh-1, szy-20, ced-9, cnnm-5, cnnm-2, atx-2, laf-1, oma-2, csp-2, cnnm-1, cnnm-4, oma-1

Set: positive regulation of fertilization (GO:1905516)
